autosomal recessive cutis laxa type IIC
Drosophila melanogaster, Alliance of Genome Resources disease annotations

An autosomal recessive cutis laxa type II classic type characterized by cardiovascular involvement that has material basis in homozygous mutation in the ATP6V1E1 gene on chromosome 22q11.

Identifier: DOID:0070140
Synonyms: ARCL2C; AUTOSOMAL RECESSIVE CUTIS LAXA TYPE 2C
Parent terms: is a autosomal recessive cutis laxa type II classic type
Evidence codes: IEA electronic annotation

Associated genes (1):
- Vha26 (Vacuolar H[+]-ATPase 26kD subunit): implicated via orthology, IEA based on ATP6V1E1 (Hsa)
